Organism: Homo sapiens
Source: ChEA3, GTEx co-expression library
Content: the 300 genes whose expression follows the factor's most closely across GTEx samples

Co-expressed genes (300):
POU2F3 TINCR DEGS1 WFDC5 ADGRF2P AADACL2 BPIFC THEM5 TFAP2A DMKN TUFT1 KLC3 GJB4 LY6G6C KRT10 KRT80 HS3ST6 DSC1 TMEM45A KRT1 SERPINA12 ABCA12 KRTDAP ACER1 NIPAL4
POF1B LIPM CLEC2A DSG1 PLA2G4F KCNK7 ALOXE3 DLX5 CLDN1 IL20RA SDR9C7 RNF227 LINC02247 SERPINB7 ADGRF4 TLCD3A CTNNBIP1 COL17A1 RDH12 NKPD1 FOXN1 ETV3 TGM5 LIPK LGALS7
ALOX12B EXPH5 SBSN CASP14 KRT77 LGALSL GJB3 SDR42E1 WNT3 DSC3 ANKRD35 EFNA3 PERP RNF39 LINC00640 LYPD6B EDDM13 PSAPL1 BLMH GAN ACVR2A TP63 KLK5 DLX3 ZNF750
DSP PKP1 HOXC13-AS TFAP2C RORA LYPD5 LRP4-AS1 IFFO2 SLC39A2 KLRF2 IGFL3 KPLCE PARD6G CDHR1 TMPRSS13 ACAD9 PLA2G4E LORICRIN GAL3ST4 KLF4 PNPLA1 IL20RB LINC01254 IL37 ELOVL4
CAMSAP3 GSDMA SMAD5-AS1 UNC93A TNFRSF19 CDSN SPTSSB LINC01805 LAMB4 BNIPL KLK7 NECTIN4 SPTLC3 FLG2 CDX4 PPP1R13L ASPRV1 CD1A SPPL3 CD207 OVCH2 CYP4F22 SERPINB5 KPRP SACK1B
KRT14 LINC01550 CENPP CALML5 TRIM35 KRT23 MYCL IRF6 BICD2 HOPX CASZ1 JUP TET3 FLG ATP6V1C2 IGFL2 C3orf52 UGT3A2 CERS3 WNT16 HR XKRX IDE AHNAK2 CAPNS2
NR1D1 EPHB3 SLC46A2 TRIM29 SACK1C LCE2B ABHD12B PLA2G2F MLANA ACVR1B CCL27 DEGS2 RAB40C OR5P3 TNS4 NLRP10 IRX3 RAPGEFL1 VANGL2 OR5P2 CARD14 VAV3 SACK1G FAM110A IL36R
IL36RN LRIT2 EPHX3 SLC10A6 TYR IL36B SERPINB12 SP6 LAMTOR4 LCE1C CARD18 RALBP1 EFNA4 TMEM254 TRPM1 RDH13 MLIP-IT1 EEF2K STARD5 LCE1B IL17RE WNT4 ZNF273 LCE1A SYT8
IRX5 LINC02067 LINC00681 WNT7B DCT COL7A1 PPP1R14C GJB5 PLA2G4E-AS1 C2CD4D ARHGEF5 CWH43 PGLYRP4 FGF22 XCR1 PGLYRP3 RPS6KB2 LCE2C ZNF57 TMEM86A POU3F1 ARHGEF19 ZNF385A HELT ALDH3B2
EPHB6 EGFR LCE5A SIK1 LCE6A LONRF1 TREX2 MAP3K1 IL38 REEP4 FBXO28 ATP7A SDC1 GRHL2 ELL3 KLF5 KRT2 BCL11B PGAP2 DNASE1L2 DAPL1 PTPN13 DNMBP PKP3 C5orf46
MGME1 LINC00504 APCDD1 C6orf15 GPR87 TOP6BL RARG LINC01527 GLTP SERPINB8 LCE1F TRPV3 OVOL1-AS1 CPA4 LCE2D CHP2 INKA1 CDC42BPG NIPAL1 SLC35F2 RPLP1 RAB38 PHLDB3 ANKK1 LCE4A
IRX2 IRX4 SDR16C5 XG SUFU LCE2A BTBD16 BARD1 KREMEN2 HLA-DQB2 SLC12A9-AS1 PLEKHN1 CYP27C1 TCHP MFSD2A FBXO27 ASCL2 HNRNPA1P33 LINC02570 SAPCD1 LINC01229 SGPL1 PIGC IPPK STK24

Transcription factor: GATA3 (GATA binding protein 3)
